Gene set: hsa-miR-4798-3p
Species: Homo sapiens
Database: Enrichr library TargetScan microRNA 2017
Set type: predicted targets of a microRNA
Resource: http://www.targetscan.org/

Genes (1020):
AAK1, ABCC5, ABI1, ABL1, ABLIM1, ABO, ACSL3, ACSL4, ACVR1C, ACVR2A, ADAM22, ADAMTS19, ADAMTS5, ADCY1, ADCY2, ADCY7, ADGRF1, ADNP, ADRA1B, AFAP1, AFF4, AGAP1, AGAP2, AGPS, AHCTF1,
AK2, AKAP5, ALDH1L2, ALDH5A1, ALG10B, ALG13, ALS2CL, AMER3, AMOT, AMOTL1, ANKIB1, ANKRD13C, ANKRD20A1, ANKRD20A2P, ANKRD20A3P, ANKRD20A4P, ANKRD34C, ANKRD6, ANKS1B, ANKS6, AP1G1, AP5M1, APBA2, APBB2, APCDD1L,
APOBEC4, APOLD1, ARFIP2, ARGFX, ARHGAP11A, ARHGAP32, ARHGAP5, ARHGDIG, ARHGEF26, ARID3B, ARID4A, ARL17A, ARMC2, ARMC8, ARNT, ARRB1, AS3MT, ASAH1, ASB1, ASH1L, ASPH, ASPNAT, ASRGL1, ASXL2, ATAD1,
ATCAY, ATF7, ATG2A, ATG7, ATM, ATOH8, ATP2A2, ATPSCKMT, ATXN1L, ATXN7, AZI2, B3GALNT2, BAG4, BAG5, BBS1, BBS10, BCL2L11, BCL2L15, BCL2L2, BIVM, BKGD, BMP3, BMP6, BMPR2, BNC2,
BPY2, BPY2B, BPY2C, BRF1, BRIP1, BTBD9, BTF3L4, BYSL, C11orf21, C14orf119, C14orf180, C18orf54, C1GALT1, C2CD2, C2CD5, C2orf68, C2orf72, C3orf62, C8orf33, C8orf82, C9orf40, CACNA1I, CACNB2, CACNB4, CACNG1,
CACNG8, CADM1, CALML4, CALN1, CAMK2A, CAMKK1, CAMSAP1, CANX, CASK, CAV2, CBR4, CCBE1, CCDC15, CCDC170, CCDC32, CCDC68, CCL22, CCN6, CCNG2, CCR6, CCT5, CD2, CD2AP, CDC14B, CDC42BPA,
CDC5L, CDCP1, CDCP2, CDK12, CDK19, CDK5R1, CDK6, CDON, CDS2, CDV3, CEP126, CEP70, CERS5, CFAP418, CFAP57, CHD6, CHIC1, CHKA, CHRNA4, CHRNB2, CHST11, CHST2, CLDN1, CLDN11, CLDN12,
CLEC12B, CLEC17A, CLEC2D, CLIC5, CLIP4, CLMN, CLOCK, CLSTN3, CLXN, CMTM4, CMYA5, CNOT8, CNTN4, CNTNAP1, CNTNAP5, COG5, COL5A1, COMMD10, COPS8, COX11, COX18, CPEB3, CPLX1, CPNE6, CPSF6,
CPT1A, CPTP, CR1, CRACD, CRACR2A, CRISPLD2, CRPPA, CSDC2, CSGALNACT1, CSNK1G1, CSNK1G2, CSRNP3, CTCFL, CTSC, CX3CL1, CXADR, CYB5R1, CYP1B1, CYP26B1, CYP2B6, CYP46A1, CYP4F3, CYP4V2, DACT2, DBX2,
DCAF10, DCLRE1B, DCP1A, DCTD, DCTN5, DCUN1D1, DCUN1D4, DCUN1D5, DDRGK1, DDX52, DEDD, DENND4C, DENND5B, DENR, DFFB, DHRS13, DIP2A, DMAC2, DMD, DMRTC2, DNAAF10, DNAJA4, DNAJC3, DNAJC5, DNER,
DNHD1, DPH3, DRAM1, DSEL, DSG3, DSTYK, DTNA, DTX3L, EDNRA, EEIG2, EFNA5, EFNB2, EFR3B, EGLN1, EI24, EIF2B1, EIF3A, ELAPOR1, ELAVL2, ELF3, ELK1, ELOF1, ELOVL5, EME1, EPB41L4B,
EPHA5, ERBIN, ERCC1, ERCC6, ERO1A, ESYT2, ETS1, ETV1, ETV5, EZR, F11R, FAM120C, FAM13B, FAM50B, FAM53B, FAM53C, FANCL, FAT1, FBXO28, FBXO32, FBXO40, FBXO45, FBXW2, FCGR3A, FCGR3B,
FEZ1, FGB, FGD6, FGL1, FGL2, FKBP4, FKBP5, FNDC3B, FOSB, FOSL2, FOXD4, FOXD4L1, FOXD4L3, FOXD4L6, FOXI1, FOXR2, FREM2, FSTL3, FUT8, FXR1, FZD3, GABRB2, GAGE1, GALNT11, GALNT2,
GAN, GATA2, GDPD2, GFPT1, GFRA1, GGCT, GGPS1, GID4, GIMAP1-GIMAP5, GIMAP5, GIT2, GK5, GLDN, GLT1D1, GLYATL1, GLYCTK, GNAI3, GNG7, GNL1, GNPNAT1, GNRHR, GOLGA6A, GOLGA6B, GOLGA6C, GOLGA6D,
GOLGA6L10, GOLGA8A, GORASP2, GPA33, GPAT4, GPCPD1, GPI, GPR162, GPR52, GPR85, GREM2, GRIA2, GRIK3, GXYLT1, GYPE, H2AJ, HAPLN4, HBS1L, HECA, HELZ, HEMK1, HERC2, HES2, HEY1, HIPK2,
HM13, HNF4A, HNRNPA2B1, HNRNPH2, HOATZ, HOMER2, HOOK1, HOOK3, HOXC11, HOXC8, HOXD8, HPCAL4, HS6ST1, HSPA12A, ICA1L, IDE, IFI44L, IFT46, IGFBP5, IGLON5, IGSF1, IGSF3, IKZF1, IL13RA1, IL1RAP,
INO80D, INPP4B, INSIG2, IRAK1, IRS1, ITGA2, ITGB8, ITIH6, ITPR2, JAZF1, JMJD6, KATNAL1, KBTBD3, KCNJ13, KCNMA1, KCNN3, KCTD21, KCTD7, KDM4C, KDM5A, KIAA0513, KIAA1210, KIDINS220, KIF21B, KIR2DL1,
KIR2DL3, KIR2DL4, KIR3DL1, KIR3DL3, KLF13, KLF4, KLHL12, KLHL2, KLHL31, KMT2D, KRABD5, KRI1, KRT77, KY, LAMTOR3, LAPTM4A, LARP4, LARP4B, LCNL1, LDLRAD2, LDLRAD3, LDLRAD4, LEFTY2, LEPROT, LGSN,
LHCGR, LHX6, LIFR, LILRA6, LIMD1, LINC01588, LINC02693, LINC02872, LINC02909, LNPK, LPGAT1, LRP4, LRRN3, LRRTM2, LRRTM3, LSM6, LYPD5, LYRM2, LYRM7, MAB21L1, MAFK, MAGI2, MAP3K2, MAP3K8, MAP4K3,
MAP7D3, MAPK9, MAPRE2, MARF1, MAVS, MBTPS2, MCC, MCM2, MCTS1, MDC1, MDH1B, MDM4, MED31, MEIS1, MEOX1, METTL4, METTL9, MFAP4, MGME1, MIB1, MICB, MICOS10, MIDN, MIER3, MIP,
MLF1, MLXIP, MMD2, MMS22L, MOB3B, MOB4, MPRIP, MR1, MREG, MRPL19, MRTO4, MSANTD3-TMEFF1, MTCH2, MTURN, MYNN, MYO5A, MYO6, MYSM1, NAA38, NACC2, NADK, NANOS1, NAV1, NAV2, NCCRP1,
NCF2, NDFIP2, NDN, NDUFA10, NDUFB4, NEK3, NETO1, NFASC, NFAT5, NFYA, NIPA1, NKAIN1, NKPD1, NKX2-2, NOL11, NOM1, NOTCH2NLA, NPR3, NPSR1, NR1I2, NR4A3, NRARP, NRIP1, NSD2, NTMT1,
NUBPL, NXF1, NXPH3, OAS3, OGFOD3, OGN, OLA1, OLFML1, OLFML2A, OPA3, OPHN1, OR9Q1, ORAI3, ORC2, ORC3, ORMDL3, OTULIN, PABIR1, PACS2, PAGR1, PAMR1, PANX1, PANX2, PAQR5, PAQR9,
PARD3B, PARD6G, PARN, PARP9, PARVG, PCDH11X, PCDH11Y, PCDHB6, PCP4, PCYOX1, PDCD2, PDE12, PDE1B, PDGFRL, PDK2, PDLIM2, PDXK, PEAK1, PFKFB2, PFKFB4, PGAP1, PHACTR2, PHC3, PHF21A, PHF8,
PHIP, PHLDA1, PIP4K2A, PITPNM2, PKHD1, PKNOX1, PLAU, PLEKHA8, PLEKHG3, PLEKHG4B, PLEKHM1, PLG, PLGLB1, PLGLB2, PLPPR2, PLSCR4, PLVAP, PLXNA1, PM20D2, PMP22, PNPLA5, POC1A, POF1B, POFUT1, POFUT3,
POLR1B, POLR1F, POLR3A, POLR3H, POU2F1, PPARA, PPARGC1B, PPEF1, PPM1K, PPP1R12A, PPP1R9A, PPP3CB, PRDM10, PRDM2, PRELP, PRH2, PRICKLE2, PRKAA2, PRKCB, PRKRIP1, PRKX, PRLR, PRNP, PROSER2, PRPF40A,
PRRC2C, PRRG4, PSCA, PTAR1, PTDSS1, PTER, PTGR3, PTGS1, PTP4A2, PTPN18, PTPRR, PWWP3B, QDPR, RAB11FIP2, RAB22A, RAB28, RAB2A, RAB9B, RAD23B, RALA, RANBP6, RAP1GDS1, RASSF3, RBBP4, RBFOX2,
RBM12B, RBM14, RBM15B, RBM34, RBMS2, RBPMS, RCHY1, RELL1, REPS2, RER1, RFLNB, RFWD3, RGPD1, RHAG, RIC1, RIMKLB, RIMOC1, RIMS4, RIPK2, RIPPLY3, RNASE4, RNASEH2C, RND3, RNF141, RNF169,
RNF170, RNF215, RNF26, ROGDI, RPA4, RPE, RPL27A, RPL36A, RPL36A-HNRNPH2, RSBN1, RTKN2, RUBCNL, RUFY1, RUNDC1, RUNX1, S100PBP, SAMD12, SAMD8, SAMHD1, SASS6, SAT1, SCAF8, SCAI, SCARA5, SCN9A,
SCRN1, SDK2, SEC14L3, SEL1L3, SELENOI, SEMA5B, SENP7, SEPTIN3, SERAC1, SERF1A, SERF1B, SERINC5, SERP1, SERPINA4, SESTD1, SETBP1, SF3A1, SF3B3, SFXN2, SFXN4, SGSM2, SH2D1B, SH3BGRL2, SH3TC2, SHANK2,
SHB, SHISA5, SHISAL1, SHROOM4, SIRT1, SIX4, SKA2, SKAP2, SKI, SLBP, SLC16A9, SLC17A8, SLC18A1, SLC22A23, SLC25A15, SLC25A42, SLC35A1, SLC35F2, SLC38A7, SLC39A6, SLC5A1, SLC66A1LP, SLC6A17, SLC6A19, SLC6A8,
SLC7A11, SLC7A14, SLC7A6, SLITRK2, SLITRK4, SLITRK6, SLU7, SMAD4, SMAP2, SMC1A, SMU1, SNAI1, SNRNP200, SNRNP35, SNX19, SNX8, SOCS2, SOCS4, SOS2, SPAG9, SPART, SPATA6, SPIRE1, SPOCK2, SPRED1,
SPRTN, SPRY3, SPTLC2, SPTY2D1, SRPRB, SRRM2, SRSF11, SS18L1, SSH2, SSR3, ST6GALNAC3, ST8SIA3, STAT3, STAU2, STK16, STK17A, STMN4, STRN, STX2, STX6, STX7, SUB1, SUCLG2, SV2B, SYN2,
SYNDIG1L, SYNGR1, SYNPO2, SYNRG, SYT15, SYT2, SYT4, SYT6, SYTL4, TAB3, TADA2B, TANC2, TAOK1, TASOR, TBC1D22B, TBC1D30, TBC1D8B, TBCEL, TBXT, TCF15, TCF21, TDRD6, TEK, TERF1, TERF2,
TFAM, TFCP2L1, TFDP1, TFEC, TFRC, THBS2, THEM4, THSD4, TIGIT, TLCD5, TLK1, TLR4, TLR7, TM4SF1, TM6SF1, TMBIM6, TMCO1, TMED5, TMEFF1, TMEM243, TMEM255A, TMEM87B, TMF1, TMOD2, TMTC3,
TNN, TNRC6B, TNS1, TOM1L2, TOX, TOX3, TP53INP2, TPD52L3, TRAF3, TRAK2, TRIM23, TRIM25, TRIM29, TRIM33, TRIM38, TRIM40, TRIM66, TRMT5, TRMT9B, TSHZ1, TSN, TSPAN11, TSPAN14, TSPOAP1, TSPYL4,
TTC33, TTC39C, TUB, TULP4, TXNDC15, TXNDC16, UBA6, UBE2A, UBE2H, UBE2Q2, UBE2W, UBE3B, UBN1, UBN2, UBP1, UBQLN4, UCK2, UFC1, UGGT1, UGT2A3, UHMK1, UMODL1, UQCC6, UQCRB, UQCRQ,
USP32, USP36, USP46, USP51, USP6, UST, UTP11, VAMP4, VAX2, VCPIP1, VEZT, VHL, VIPR2, VPS26A, VPS37B, VPS41, VPS53, VSTM4, WASF2, WDR36, WNT10A, WRN, WWC2, WWC3, XIAP,
XKRY, XKRYP7, XPO7, XRN1, XRRA1, YAP1, YARS2, YES1, YWHAG, ZBTB39, ZBTB40, ZC3H12C, ZC3H8, ZDBF2, ZDHHC20, ZDHHC21, ZDHHC3, ZFP41, ZFYVE26, ZHX3, ZKSCAN1, ZKSCAN8, ZMYM6, ZNF10, ZNF100,
ZNF12, ZNF148, ZNF169, ZNF177, ZNF195, ZNF248, ZNF266, ZNF273, ZNF275, ZNF280B, ZNF304, ZNF318, ZNF334, ZNF365, ZNF366, ZNF37A, ZNF382, ZNF445, ZNF451, ZNF462, ZNF468, ZNF483, ZNF488, ZNF497, ZNF512,
ZNF518B, ZNF555, ZNF559-ZNF177, ZNF578, ZNF581, ZNF592, ZNF626, ZNF655, ZNF674, ZNF678, ZNF681, ZNF701, ZNF704, ZNF714, ZNF737, ZNF783, ZNF81, ZNF862, ZRANB1, ZXDA
